Gene list: wet
Species: Homo sapiens
Database: Harmonizome dataset GeneRIF Biological Term Annotations
Set type: biological term
Association: gene-biological term associations from literature-supported statements describing functions of genes
Measurement: association by literature curation

Genes (21):
ESR1, VEGFA, CXCL8, MFGE8, HTRA1, CFH, TLR3, SERPINF1, TLR2, RORA, PON1, OGG1, ABCA12, ITGA9, ROBO1, TNF, NFE2L2, EDN1, NME1, ARMS2, ABCC11
